Signature: Lymphoma_Islam02_10genes
Species: Homo sapiens
Database: GeneSigDB
Description: Table 2. Genes expressed in EBV transformed B cells Atlas filter arrays were used
Tissue: Lymphoma
Study organism: Human
Platform: affy_HG-U95Av2
Source paper: PMID 11920564, Table21

Genes (8):
IKZF1, FTH1, FCER2, CD37, RPL22, RPL6, MIF, NPM1
